mir-4436
Homo sapiens, miEAA, miRBase Family precursor

microRNAs (3):
- hsa-mir-4436a
- hsa-mir-4436b-1
- hsa-mir-4436b-2
